Compound: (+)-SKF-82526
Species: Homo sapiens
Database: Probes & Drugs

Targets (20):
- RECQL (RecQ like helicase): biochemical pActivity 5.68
- DRD1 (dopamine receptor D1): agonist; biochemical pActivity 7.55; cellular pActivity 5.74
- HIF1A (hypoxia inducible factor 1 subunit alpha): biochemical pActivity 5.1
- LEF: biochemical pActivity 4.9
- NFKB1 (nuclear factor kappa B subunit 1): biochemical pActivity 4.95
- KMT2A (lysine methyltransferase 2A): biochemical pActivity 4.35
- KDM4E (lysine demethylase 4E): biochemical pActivity 4.95
- CHRM1 (cholinergic receptor muscarinic 1): biochemical pActivity 5.2
- THPO (thrombopoietin): biochemical pActivity 4.9
- DRD5 (dopamine receptor D5): agonist; biochemical pActivity 7.8
- HSD17B10 (hydroxysteroid 17-beta dehydrogenase 10): biochemical pActivity 5.1
- FFP: biochemical pActivity 4.25
- CYP2C9 (cytochrome P450 family 2 subfamily C member 9): biochemical pActivity 4.5
- CYP3A4 (cytochrome P450 family 3 subfamily A member 4): biochemical pActivity 4.8
- FBXO3 (F-box protein 3): biochemical pActivity 4.6
- BLM (BLM RecQ like helicase): biochemical pActivity 4.37
- CYP2D6 (cytochrome P450 family 2 subfamily D member 6 (gene/pseudogene)): biochemical pActivity 5.5
- TSHR (thyroid stimulating hormone receptor): biochemical pActivity 4.5
- CYP2C19 (cytochrome P450 family 2 subfamily C member 19): biochemical pActivity 4.5
- MEN1 (menin 1): biochemical pActivity 4.35
